Disease: syndromic X-linked intellectual disability Hedera type
Species: Xenopus laevis
Database: Alliance of Genome Resources disease annotations
Description: A syndromic X-linked intellectual disability characterized by mild to moderate mental retardation and epilepsy that has material basis in mutation in the ATP6AP2 gene on chromosome Xp11.
Identifier: DOID:0060806
Synonyms: MRXE; MRXSH; syndromic X-linked intellectual developmental disorder, Hedera type; syndromic X-linked mental retardation, Hedera type; X-linked mental retardation with epilepsy
Parent terms: is a syndromic X-linked intellectual disability; is a epilepsy
Evidence codes: IEA electronic annotation

Associated genes (4):
- arx.L (aristaless related homeobox L homeolog): implicated via orthology, IEA based on ARX (Hsa)
- atp6ap2.L (ATPase, H+ transporting, lysosomal accessory protein 2 L homeolog): implicated via orthology, IEA based on ATP6AP2 (Hsa)
- arx.S (aristaless related homeobox S homeolog): implicated via orthology, IEA based on ARX (Hsa)
- atp6ap2.S (ATPase, H+ transporting, lysosomal accessory protein 2 S homeolog): implicated via orthology, IEA based on ATP6AP2 (Hsa)
